Structure: embryonic/larval hypodermal muscle cell
Species: Drosophila melanogaster
Database: Alliance of Genome Resources curated wild-type expression
Description: Any muscle cell (FBbt:00005074) that is part of some embryonic/larval hypodermal muscle (FBbt:00058298).
Identifier: FBbt:00000465
Synonyms: embryonic/larval body wall muscle cell; larval hypodermal muscle cell
Parent terms: is a larval somatic muscle cell; part of embryonic/larval hypodermal muscle
Child terms with annotated genes: oblique muscle cell (25); transverse muscle cell (37); larval acute muscle cell (24); intersegmental muscle cell (11); longitudinal muscle cell (35); hypodermal muscle cell of head (2); hypodermal muscle cell of prothorax (2); hypodermal muscle cell of mesothorax (9); hypodermal muscle cell of metathorax (9); hypodermal muscle cell of larval abdomen (56); larval internal muscle cell (47); larval external muscle cell (38)

Genes expressed here (51):
- nolo (no long nerve cord): (third instar larval stage, in situ reporter)
- gbb (glass bottom boat): (larval stage, western) PMID:25453556
- ReepA (Receptor expression enhancing protein A): (third instar larval stage, immunohistochemistry) PMID:25096240
- Vha16-1 (Vacuolar H[+] ATPase 16kD subunit 1): (third instar larval stage, western) PMID:11206329
- Nrx-1 (Neurexin 1): (third instar larval stage, immunohistochemistry) PMID:17785181
- mbl (muscleblind): (third instar larval stage, immunohistochemistry) PMID:15703191
- fru (fruitless): (third instar larval stage, immunohistochemistry) PMID:10861565
- Eglp4 (Entomoglyceroporin 4): (embryonic stage 17, RNA in situ) PMID:15800049
- l(3)H94 (lethal (3) H94): (second instar larval stage, in situ reporter) PMID:9331349; (third instar larval stage, in situ reporter) PMID:9331349; 2 more
- cv-c (crossveinless c): (third instar larval stage, RNA in situ) PMID:21228159
- Ced-12 (Ced-12): (larval stage, immunohistochemistry) PMID:24046451
- Dys (Dystrophin): (embryonic stage 17, RNA in situ) PMID:17543506; (second instar larval stage, RNA in situ) PMID:17543506; 9 more
- GluRIIE (Glutamate receptor IIE): (larval stage, in situ reporter) PMID:25732830
- for (foraging): (third instar larval stage, in situ reporter) PMID:30303018
- tn (thin): (third instar larval stage, immunohistochemistry) PMID:23729735
- Nlg2 (Neuroligin 2): (third instar larval stage, immunohistochemistry) PMID:21228178
- wech (wech): (embryonic stage 16, immunohistochemistry) PMID:18327251; (embryonic stage 17, immunohistochemistry) PMID:18327251
- vvl (ventral veins lacking): (embryonic stage 16, in situ reporter) PMID:23063363
- tum (tumbleweed): (embryonic stage 16, immunohistochemistry) PMID:19297411
- DENR (Density regulated protein): (third instar larval stage, RT-PCR) PMID:25043021
- kn (knot): (embryonic stage 14, in situ reporter) PMID:23063363; (embryonic stage 16, in situ reporter) PMID:23063363; 8 more
- mbc (myoblast city): (larval stage, immunohistochemistry) PMID:24046451
- vimar (visceral mesodermal armadillo-repeats): (embryonic stage 12, in situ reporter) PMID:28305845; (embryonic stage 14, in situ reporter) PMID:28305845; 5 more
- RyR (Ryanodine receptor): (embryonic stage 14, RNA in situ) PMID:10811919
- CaMKII (Calcium/calmodulin-dependent protein kinase II): (embryonic stage 17, immunohistochemistry) PMID:12617966; (embryonic stage 16, immunohistochemistry) PMID:12617966
- dl (dorsal): (wandering third instar larval stage, immunohistochemistry) PMID:10192771
- nau (nautilus): (embryonic stage 13, RNA in situ) PMID:7556942
- nsl1 (non-specific lethal 1): (late third instar larval stage, RNA in situ) PMID:20551180
- pdm2 (POU domain protein 2): (embryonic stage 16, in situ reporter) PMID:23063363
- Nep4 (Neprilysin 4): (third instar larval stage, RT-PCR) PMID:22583317
- unc-45 (uncoordinated 45): (embryonic stage 16, immunohistochemistry) PMID:21285246
- lqf (liquid facets): (wandering third instar larval stage, immunohistochemistry) PMID:18796008
- Impbeta11 (Importin beta11): (third instar larval stage, immunohistochemistry) PMID:20392948
- metro (menage a trois): (third instar larval stage, western) PMID:20427642
- bi (bifid): (embryonic stage 16, in situ reporter) PMID:23063363
- Nlg1 (Neuroligin 1): (larval stage, western) PMID:22954894
- GluRIIB (Glutamate receptor IIB): (larval stage, in situ reporter) PMID:25732830
- Fur1 (Furin 1): (embryonic stage 16, in situ reporter) PMID:23063363
- msk (moleskin): (larval stage, immunohistochemistry) PMID:24046451
- Rtnl1 (Reticulon-like1): (embryonic stage, in situ reporter) PMID:17327273
- CG3735 (uncharacterized protein): (first instar larval stage, in situ reporter) PMID:12618403
- how (held out wings): (embryonic stage 13, in situ reporter) PMID:28305845; (embryonic stage, in situ reporter) PMID:22461565; 7 more
- sud1 (sudestada1): (third instar larval stage, RT-PCR) PMID:24550463
- DAAM (Dishevelled Associated Activator of Morphogenesis): (wandering third instar larval stage, immunohistochemistry) PMID:24586196; (first instar larval stage, immunohistochemistry) PMID:24586196; 2 more
- l(2)efl (lethal (2) essential for life): (larval stage, immunohistochemistry) PMID:25715399
- Mef2 (Myocyte enhancer factor 2): (embryonic stage 17, in situ reporter) PMID:17988956; (embryonic stage 16, in situ reporter) PMID:17988956
- Zasp52 (Z band alternatively spliced PDZ-motif protein 52): (third instar larval stage, immunohistochemistry) PMID:21867777; (embryonic stage 16, in situ reporter) PMID:23505387; 1 more
- par-1 (par-1): (third instar larval stage, western) PMID:17224403
- futsch (futsch): (wandering third instar larval stage, RT-PCR) PMID:25429138
- Act57B (Actin 57B): (larval stage, RNA in situ) PMID:21237266
- TBPH (TAR DNA-binding protein-43 homolog): (wandering third instar larval stage, immunohistochemistry) PMID:23307927; (larval stage, immunohistochemistry) PMID:23727833

Further genes annotated to more specific terms (68):
- ago (archipelago)
- ap (apterous)
- ara (araucan)
- bon (bonus)
- cact (cactus)
- CAP (CAP)
- caps (capricious)
- caup (caupolican)
- CG6867 (uncharacterized protein)
- Con (Connectin)
- Csp (Cysteine string protein)
- Delta (delta)
- dpp (decapentaplegic)
- Dr (Drop)
- drl (derailed)
- Drl-2 (Derailed 2)
- dsx (doublesex)
- esg (escargot)
- eve (even skipped)
- FoxL1 (Forkhead box L1)
- fray (frayed)
- gsb-n (gooseberry-neuro)
- htl (heartless)
- if (inflated)
- Ip6k (Inositol hexakisphosphate kinase)
- ko (knockout)
- Kr (Kruppel)
- l(3)A6-3-56 (lethal (3) A6-3-56)
- lad (ladybird)
- lbe (ladybird early)
- lbl (ladybird late)
- lms (lateral muscles scarcer)
- Lnk (Lnk)
- Mp20 (Muscle protein 20)
- mspo (M-spondin)
- mtSSB (mitochondrial single stranded DNA-binding protein)
- NetA (Netrin-A)
- NetB (Netrin-B)
- nSyb (neuronal Synaptobrevin)
- NT1 (Neurotrophin 1)
- org-1 (optomotor-blind-related-gene-1)
- Pax (Paxillin)
- Poxm (Pox meso)
- Ptx1 (Ptx1)
- RanBPM (Ran-binding protein M)
- robo1 (roundabout 1)
- rost (rolling stone)
- sd (scalloped)
- Sema2a (Semaphorin 2a)
- Sema5c (Semaphorin 5c)
- shakB (shaking B)
- side-IV (sidestep IV)
- side-VI (sidestep VI)
- sim (single-minded)
- slou (slouch)
- spz (spatzle)
- spz5 (spatzle 5)
- sr (stripe)
- Sulf1 (Sulfated)
- Ten-m (Tenascin major)
- tey (teyrha-meyrha)
- Tl (Toll)
- Trap1 (Trap1)
- Tsp (Thrombospondin)
- TyrRII (Tyramine receptor II)
- vg (vestigial)
- Wnt4 (Wnt oncogene analog 4)
- Wnt5 (Wnt oncogene analog 5)
